# AF196970.3

Organism: Homo sapiens
Source: miEAA, NPInter mature

microRNAs (2):
hsa-miR-339-5p, hsa-miR-874-3p
